# developmental and epileptic encephalopathy 98

Organism: Rattus norvegicus
Source: Rat Genome Database disease ontology annotations
Evidence codes: ISO sequence orthology

A developmental and epileptic encephalopathy characterized by onset of seizures in the first decade associated with variable global developmental delay that has material basis in heterozygous mutation in the ATP1A2 gene on chromosome 1q23.

Genes annotated directly (1):
- Atp1a2 (ATPase Na+/K+ transporting subunit alpha 2): ISO from OMIM; ISO from ClinVar PMID:11439943

Identifier: DOID:0070384
Synonyms: DEE98; early infantile epileptic encephalopathy 98
Parent terms: is a autosomal dominant disease; is a developmental and epileptic encephalopathy
